Organism: Homo sapiens
Source: Enrichr library Rare Diseases GeneRIF ARCHS4 Predictions
Set type: genes associated with a disease
Resource: https://www.ncbi.nlm.nih.gov/gene/about-generif

Genes (200):
ABL1, ACTN1, ACTN4, ACVRL1, ADAM15, ADAM9, ADCY6, ADGRA2, ADGRF5, AFF4, AHNAK, AKT1, ALS2CL, ANKRD52, APLP2, APP, ARHGAP35, ARHGEF12, ARHGEF17, ATN1, ATP2A2, ATP2B4, BCAM, BCAR1, BLTP2,
BMP1, C1orf116, CANT1, CAPN2, CAST, CAVIN1, CD151, CD93, CDC42BPB, CDC42EP1, CEP170B, CHPF2, CNOT12, COL16A1, COL18A1, COL4A1, COL4A2, COL5A1, COL6A1, COL6A2, CPD, CRIM1, CTNNA1, CTNND1, DAB2IP,
DAG1, DLC1, DOCK1, DOCK6, DSP, DVL3, ECE1, EFNB2, EHD2, EIF4G1, EPAS1, EPHB4, EPS8L2, ERGIC1, EXT2, FBLIM1, FKBP10, FLNB, FLT4, FNDC3B, FSTL1, GANAB, GBF1, GIPC1, GJA4,
GNA11, GNG12, GPC1, GPR107, H6PD, HDLBP, HEG1, HSPG2, IGF2R, IL13RA1, INF2, INPPL1, ITGA1, ITGAV, ITGB1, ITPRIPL2, JAG2, JCAD, JUP, KANK2, KIAA1671, KIF13A, KIF1C, KIRREL1, LAMA4,
LAMA5, LAMB1, LAMB2, LAMC1, LASP1, LIMA1, LMO7, LRP1, LRP10, LRP5, LTBP2, LTBP3, LTBP4, MAFK, MAP3K6, MCAM, MGAT4B, MMP14, MMP15, MMRN2, MPRIP, MRC2, MXRA8, MYH9, MYL9,
MYO1B, MYO1C, MYO1D, MYOF, NCOR2, NDST1, NEURL1B, NFE2L1, NFIC, NHERF2, NHSL3, NIBAN2, NID1, NID2, NTN4, NUMA1, OSMR, PALM2AKAP2, PARVA, PCDH1, PDGFRB, PHLDB1, PLXNA1, PLXNB2, PLXND1,
PTK7, PTPRB, PTPRF, PTPRK, PTPRM, PVR, PXDN, RAB11FIP5, RHBDF1, RRAS, RRBP1, SASH1, SCARB2, SEC16A, SEC61A1, SEMA3F, SERINC2, SERPINH1, SETD7, SGMS2, SH3PXD2A, SHC1, SLC12A4, SLC39A7, SLC9A1,
SMTN, SNX33, SORBS3, SPTBN1, TANC1, TAOK2, TEAD1, TGFBR2, THSD4, TIMP2, TINAGL1, TJP1, TM9SF3, TMEM184B, TMEM63B, TNFRSF21, TNRC18, TNS1, TNS2, TRIO, TSPAN9, UNC5B, YAP1, ZDHHC5, ZSWIM8

Set: Alagille syndrome
